Organism: Rattus norvegicus
Source: miEAA, GO Annotations indirect mature

microRNAs (1):
rno-miR-34a-5p

microRNA set: glutamate receptor activity (GO:0008066)
